asphyxiating thoracic dystrophy 4
Homo sapiens, GenCC gene-disease validity submissions

Identifier: MONDO:0013441

Genes (1):
- TTC21B (tetratricopeptide repeat domain 21B): definitive (autosomal recessive, Ambry Genetics); strong (autosomal recessive, Labcorp Genetics (formerly Invitae)) PMID:18327258 PMID:21258341; strong (autosomal recessive, PanelApp Australia) PMID:18327258 PMID:21258341
